# GO0042471 ear morphogenesis

Organism: Mus musculus
Source: miEAA, miRWalk GO mature

microRNAs (1):
mmu-miR-182-5p
